Dubin-Johnson syndrome
Caenorhabditis elegans, Alliance of Genome Resources disease annotations

A bilirubin metabolic disorder that involves elevated levels of unconjugated bilirubin without elevation of liver alanine transaminase and aspartate transaminase enzymes as a result of the deficient ability of hepatocytes to secrete conjugated bilirubin into the bile.

Identifier: DOID:12308
Synonyms: ABCC2-RELATED CONDITION; ABCC2-RELATED DISORDERS; chronic idiopathic jaundice; chronic idiopathic jaundices; DJS; HBLRDJ
Parent terms: is a neonatal jaundice; is a Hereditary Hyperbilirubinemia
Evidence codes: IEA electronic annotation

Associated genes (7):
- erm-1 (Moesin/ezrin/radixin homolog 1): implicated via orthology, IEA based on Rdx (Mmu)
- F47E1.2 (Solute carrier organic anion transporter family member): marker via orthology, IEA based on Slco1a1 (Rno), Slco1a4 (Rno)
- F47E1.4 (Solute carrier organic anion transporter family member): marker via orthology, IEA based on Slco1a1 (Rno), Slco1a4 (Rno)
- mrp-1 (ABC-type glutathione-S-conjugate transporter): implicated via orthology, IEA based on ABCC2 (Hsa) | marker via orthology, IEA based on Abcc3 (Rno)
- mrp-2 (ABC-type glutathione-S-conjugate transporter): implicated via orthology, IEA based on ABCC2 (Hsa) | marker via orthology, IEA based on Abcc3 (Rno)
- mrp-7 (Multidrug resistance protein mrp-7): implicated via orthology, IEA based on ABCC2 (Hsa)
- Y32F6B.1 (Solute carrier organic anion transporter family member): marker via orthology, IEA based on Slco1a1 (Rno), Slco1a4 (Rno)
